Organism: Homo sapiens
Source: Harmonizome dataset COMPARTMENTS Text-mining Protein Localization Evidence Scores 2025
Set type: cellular component
Association: protein-cellular component associations from automated text-mining of biomedical literature
Measurement: association by text-mining

Genes (116):
DOP1A, ATP6V1E2, MRPL58, SNAP91, ATP6V1E1, MINDY4, RAB32, PPA1, PRUNE1, VAMP1, GDPGP1, ATP12A, ATP4A, RAB11A, CALM3, VPS8, FYRD1, AMDHD1, ATP5PB, EXOC6, VPS16, AKR1B10, AQP2, AZIN2, SLC38A11,
SRMS, VPS18, ITPR3, ITPR1, CALML3, VPS11, EXOC4, PLCB1, MCUB, DNAH8, CALML6, CALML4, CALML5, AMPH, MCUR1, LOC100288966, MICU1, BHMT2, LETM1, PRAC1, SLC7A4, MICU2, SLC25A21, BIN1, HAL,
MLC1, FOXE3, RHAG, CA2, AQP12A, AMT, TMEM165, ALDH7A1, NPEPPS, SLC7A6, SLC7A3, NBEA, GAMT, ARG2, RASAL1, MICU3, MCU, RPL29, GCAT, ACP3, ASL, GNMT, CALU, GLDC, RAPGEF4,
ADCY4, RTN1, ACOD1, CAMK2G, DBT, RAPGEF3, RYR1, GMPS, RBSN, MSRB2, ENPP3, SMDT1, MYH14, PAH, ALDH4A1, BHMT, CAMK4, BCAT2, RAB25, GK2, GFPT2, FAT4, GK, ACADS, TINAGL1,
MTAP, PDE4B, RAB8A, RYR2, OAT, AQP8, S100G, BCAT1, SLC38A2, LMLN, KCNK3, MASP1, LGALS3BP, SLC8B1, TAMALIN, NFS1

Gene list: Spongiome
Link: http://amigo.geneontology.org/amigo/term/GO:0062160
